Relations of Homo sapiens AZIN2 in curated interaction databases, through Pathway Commons

AZIN2 interacts with CORO7 (IntAct/BioGRID) [PMID 28514442, 33961781]; DDX11 (IntAct/BioGRID) [PMID 28514442, 33961781]; LRIF1 (IntAct/BioGRID) [PMID 28514442, 33961781]; NR3C1 (BioGRID) [PMID 31182584]; OAZ1 (IntAct/BioGRID) [PMID 28514442, 33961781]; OAZ2 (IntAct/BioGRID) [PMID 28514442, 33961781]; OAZ3 (IntAct/BioGRID) [PMID 25416956, 32296183]; PRAME (IntAct/BioGRID) [PMID 28514442, 33961781]; PSMC5 (BioGRID) [PMID 30545799]; RB1CC1 (BioGRID) [PMID 34226595]; SMARCAL1 (IntAct/BioGRID) [PMID 28514442]; SMG8 (IntAct/BioGRID) [PMID 28514442, 33961781]; TLN1 (BioGRID) [PMID 30545799]; TPD52L1 (IntAct/BioGRID) [PMID 28514442, 33961781].